microRNA set: orotate phosphoribosyltransferase activity (GO:0004588)
Species: Homo sapiens
Database: miEAA, GO Annotations indirect mature

microRNAs (46):
hsa-miR-3664-3p, hsa-miR-4644, hsa-miR-9-5p, hsa-miR-7153-5p, hsa-miR-3929, hsa-miR-3139, hsa-miR-485-5p, hsa-miR-1224-3p, hsa-miR-146a-5p, hsa-miR-940, hsa-miR-7160-5p, hsa-miR-708-5p, hsa-miR-3160-3p, hsa-miR-6746-5p, hsa-miR-6826-3p, hsa-miR-6893-5p, hsa-miR-197-3p, hsa-miR-6734-3p, hsa-miR-6758-5p, hsa-miR-3127-3p, hsa-miR-8064, hsa-miR-124-3p, hsa-miR-27a-5p, hsa-miR-610, hsa-miR-4663,
hsa-miR-4478, hsa-miR-1270, hsa-miR-1827, hsa-miR-4531, hsa-miR-8485, hsa-miR-620, hsa-miR-665, hsa-miR-4306, hsa-miR-4722-5p, hsa-miR-4433a-3p, hsa-miR-4649-3p, hsa-miR-4768-3p, hsa-miR-6771-5p, hsa-miR-146b-5p, hsa-miR-28-5p, hsa-miR-6808-5p, hsa-miR-185-5p, hsa-miR-5192, hsa-miR-6884-5p, hsa-miR-6756-3p, hsa-miR-6856-5p
